Gene list: glycogen biosynthetic process
Species: Homo sapiens
Database: Harmonizome dataset GO Biological Process Annotations 2025
Description: The chemical reactions and pathways resulting in the formation of glycogen, a polydisperse, highly branched glucan composed of chains of D-glucose residues. (Gene Ontology, GO_0005978)
Link: http://amigo.geneontology.org/amigo/term/GO:0005978
Set type: biological process
Association: gene-biological process associations from curated gene annotations
Measurement: association by literature curation

Genes (10):
GYS1, PPP1R3C, PER2, GYG2, NHLRC1, GYS2, UGP2, NR1D1, GBE1, GYG1
